Organism: Homo sapiens
Source: Harmonizome dataset TargetScan Predicted Nonconserved microRNA Targets
Set type: microRNA
Association: target gene-microRNA associations predicted using nonconserved miRNA seed sequences
Measurement: association by computational motif search

Genes (459):
INKA2, MMP1, KCNC1, PROX1, SUFU, ZFP14, CYB5D1, ZNF594, PTER, REG3G, MIIP, CCDC87, NUDT2, ST3GAL5, ABHD3, KCNA1, ANXA3, PTBP3, CUL3, GJC1, LIMK2, H2AC11, DIDO1, ZNF195, BCL2L11,
ECT2, TPM1, FERRY3, SCGB2B2, TMEM101, IFNA8, ATP2C1, GDAP1, GP9, ZNF80, SFXN1, MRPL12, DSC3, TMEM209, CFAP107, NAXD, ELF2, PDE4B, WDR3, CYB561D2, CAPN13, SOD2, KLHL40, RNF19A, ZNF217,
STAG1, LOXL3, TMEM43, USP43, FLNC, ADAM12, ZBTB3, KCNJ13, RIC1, UBR7, CT45A5, SH2D3A, ITIH3, LEFTY2, APOBEC4, TMEM140, GPD1L, FAABTP, H2BC21, RNF157, CANX, LAMP1, SLC2A11, KRT4, PDGFB,
DSTYK, RGS11, RBFOX3, PCYT1B, CARD8, ELMOD1, EIF2S2, PUS1, CALN1, ACSF3, CXCR5, BICDL1, PRKAB1, TDP1, POMGNT1, CLOCK, KRTAP10-7, NR1D2, FHIP1A, BTN3A2, EDAR, RGS3, THNSL2, ATP8B4, LRRC38,
DDX51, ALDH16A1, FAM184B, NIPA2, PRCD, VIPR1, FZD6, MOB2, CENPP, PLD6, ADIPOR2, ANKRD54, S1PR2, ZSCAN23, CDC42, ALS2CL, CCR6, GMIP, ITCH, RHOT1, CYP2A6, CYP2A7, DEUP1, UBE2G2, PIK3R5,
CYP2A13, CCDC198, LPIN2, LRRC59, GUCA2A, ANKS1A, TRNAU1AP, TJAP1, ZNF528, FIBCD1, ELAC2, CYP2W1, CCNL2, IL16, KCNJ18, MVB12B, TMX4, STMN1, NUB1, CRB3, HEMK1, NIPA1, RGL4, ARHGAP28, PRMT2IP,
PIK3IP1, IL13, TCL1A, P2RY8, MLH3, ESYT1, CPT1B, SCD, KLF3, NIPAL2, AARD, CGREF1, TMCO4, OR9Q1, WSB2, MYLIP, SH3RF1, NSD1, FBN2, STK26, ASB6, METTL2A, LARP4B, TMC7, STKLD1,
PLEKHA3, VSTM2L, ABCB11, HTR3A, MAFK, MKLN1, SF3A1, NKX2-3, PADI3, PPP2R5A, PIGS, RAC1, TMEM255A, PHF1, KCNJ12, CAMTA1, BMP2K, PDE7A, IFT43, GPR146, STAT6, PVR, UVSSA, HSPA13, CHRAC1,
TBL1X, RBFOX2, RBP1, PHETA1, SLC22A23, ZNF33A, INTS7, THRB, TM9SF3, HIPK1, WWC3, PRDM6, HDAC6, LYVE1, ULK1, SLC7A6, FAM53C, EDARADD, ZNF827, TMBIM1, IL22RA1, MTHFSD, SH2D4B, C22orf46P, TRPM2,
HLA-E, APCS, ZC3H11A, DAW1, PDE1A, STMP1, FLYWCH1, BCR, FOXK1, ITGAX, VSIG10, ZNF583, NCOA4, SH2D1A, TTYH2, LFNG, ZKSCAN3, TTPA, ITPRID1, VAMP1, B3GALT5, QSOX1, SNUPN, KIAA1755, NR4A3,
MINPP1, NUP210, MAFG, TBL1Y, ABTB2, FBXO45, SYT5, SLC25A18, STX16, ABTB1, TAPBP, USP30, IL36RN, SYNPO, ZFPM2, ACO2, CX3CL1, FTO, OSGIN2, CFTR, E2F2, FKTN, CAPRIN1, PRTN3, SH3BGRL,
IGFL2, EHD1, PRKAA2, TSPAN14, CPOX, MAGI1, GNPTAB, PPFIA4, GPATCH2, GK, OSR1, RANBP17, SEC11A, SMLR1, PFAS, WDR77, RS1, ERC2, GBA1, PHF11, HEY2, ARRB2, SESN1, WNK4, REXO2,
ANKS1B, GBP4, MTCH1, GREM2, SLC38A10, EFNA5, EDC3, EIF3G, EVPLL, ABCC5, PPIL1, LSS, LIMK1, C3orf18, PCDH12, CASP14, IL3, UBE2O, MTMR2, POP4, TBC1D2B, EFNB2, PRDM2, STX5, TADA2B,
EPCIP, CLVS1, RAB11FIP1, KCNMB1, ENTPD1, CHTOP, N4BP2L1, DIP2A, PITPNM2, TBC1D3F, FRG2C, TBC1D3C, TBC1D3B, RIPK1, FAM149B1, CMKLR1, ZGLP1, ZNF655, TBC1D3H, MGAT3, LPGAT1, AQP4, PTCHD4, KIF21A, ATXN7L1,
GMPR2, GRM3, UBE4A, GPR45, TBC1D3, ARHGEF4, FRG2, LAGE3, MLKL, TUBB3, AGTR2, PITPNA, KLK5, PODNL1, ACP3, CST9, SLC28A1, GNRHR, PRPS1, SIGLEC10, GPR107, ABHD17C, AIRE, KAT6A, CYB561A3,
GNB4, SIL1, ZNF208, C3orf52, UCMA, PPFIA1, ZFP91, GALM, DZANK1, CALCB, STIMATE, PTCHD1, TRPM6, PPM1B, PLEKHA2, VPS13B, DNHD1, USP22, RBSN, SURF6, SEPHS1, AREG, ADGRL2, ICAM1, SDK2,
GALNT9, CREM, AP5S1, SCNN1G, RNF112, MUL1, PRKAB2, LRIT2, HCN4, LINC02693, ZFP90, ESYT2, SIRPB1, OCEL1, EPPIN-WFDC6, EIF2AK1, DHX8, OLFML2A, ANKRD22, SMARCC2, TNS4, CCN3, LOC389831, SLC35D1, MRPL30,
ADAT1, CALHM1, SNX11, CADM1, SLC6A17, STUM, RBM12B, MCHR1, HPS4, CD84, SACK1A, SBDS, ZNF425, HS1BP3, DIPK2B, PKP1, NOTCH4, BAG1, CYP2U1, AGO4, GIMAP5, FARP1, SPIRE2, TOR1AIP2, GIMAP1-GIMAP5,
TPCN2, SLC2A6, WDFY1, NDUFB4, SLC12A3, TNFAIP1, TM2D2, UQCC1, SLC35F2

Gene set: hsa-miR-558
microRNA 558. microRNAs (miRNAs) are short (20-24 nt) non-coding RNAs that are involved in post-transcriptional regulation of gene expression in multicellular organisms by affecting both the stability and translation of mRNAs. miRNAs are transcribed by RNA polymerase II as part of capped and polyadenylated primary transcripts (pri-miRNAs) that can be either protein-coding or non-coding. The primary transcript is cleaved by the Drosha ribonuclease III enzyme to produce an approximately 70-nt stem-loop precursor miRNA (pre-miRNA), which is further cleaved by the cytoplasmic Dicer ribonuclease to generate the mature miRNA and antisense miRNA star (miRNA*) products. The mature miRNA is incorporated into a RNA-induced silencing complex (RISC), which recognizes target mRNAs through imperfect base pairing with the miRNA and most commonly results in translational inhibition or destabilization of the target mRNA. The RefSeq represents the predicted microRNA stem-loop. [provided by RefSeq, Sep 2009] (NCBI Entrez Gene Database, 693143)
Link: http://www.targetscan.org/cgi-bin/targetscan/vert_70/targetscan.cgi?mirg=hsa-miR-558
